Organism: Homo sapiens
Source: ChEA3 tissue library, fibroblast
Content: genes co-expressed with the factor in samples of this tissue

Co-expressed genes (300):
CASP1 SEC22B IAH1 STAT2 IFITM3 RPS16P9 CNP FTL CHP1 VPS35 RPS19 RPL15 FAM114A1 LITAF RPL7P32 ZDHHC8BP AC010677.5 CSNK1A1 ACTBP9 PPP1CB RP11-288E14.2 SVBP EEF1A1P2 IFITM2 URGCP-MRPS24
PIP4K2A RPL10 AC079834.1 FKBP1C RPL7AP57 CTTN RP11-644F5.15 RPL7P56 RAP2B RP11-111F16.2 TMEM216 RPL18A SAR1A SHH RP11-364M6.1 EEF1A1P36 ORAI3 EEF1GP1 RP11-762I7.5 FBXO36 MORF4L1 RPS3 MPV17 CRBN RP11-278L15.6
VAMP5 RP11-611O2.3 UBE2L6 MGST3 FNIP1 RP11-247I13.3 GPX4 LRRC56 BICC1 C10orf53 SAT1 RPL17P43 DPYSL2 STOM AC005251.3 PSMG2 TAPBP SLC25A5P1 ERG28 AGTRAP FTLP5 CLUL1 BLOC1S1 RP11-447H19.2 AC007325.1
EIF2S3 PSG10P BNIP3L MRPS10P2 AC018738.2 CTC-451P13.1 GPX1P2 RPL7P50 CTD-2033D24.2 B9D1 SERPINB6 GSTP1 TMEM258 PCMTD2 DEDD RP11-9D8.1 RPSAP63 AC006386.1 AC012005.1 RPL4P5 AC114760.1 COX7A2L LYL1 TMEM14C TIMCCP1
CTD-2651B20.4 BDH2 CTD-2313J17.3 TAF12 OLFML1 ATRAID NBDY LAMTOR1 ARL6IP5 STRA6 COX6CP6 RPL23AP46 ABCA4 FTLP14 CDK2AP2P1 RP11-11M20.2 FOS RPSAP49 SLC39A11 CD63 PMP22 SEMA3B TMEM242 PKIG RPL3P12
TOX ERGIC3 WASHC3 RPSAP53 PYCARD FTH1P26 EEF1A1P25 FDPS PSME1 ELOBP1 ATP5F1AP7 CTD-2501B8.1 NME3 MUC15 NR1I3 KB-1090H4.2 COX7A1 RPL3P9 EEF1B2P5 DAMA-236L13.20 RWDD2B RBMS3 RPSAP12 TBL1XR1 CIROZ
IGLL3P IGBP1 RP11-45J1.1 DCN MTRF1 PDCD4 MAGIX RPS10P3 DCUN1D4 MC2R ARMC9 COMMD6 SMIM26 CTD-2046J7.1 RPL7 RP11-64K7.1 CAPZA1 RPL3P7 RPS6P22 PPCS AC007064.25 LSM12 MGMT CDC26 GAPDHP71
NPW NDUFV2P1 KB-67B5.12 RPL12P27 KIZ FYCO1 PHYHD1 RP11-778D9.4 DUSP28 RAB9A RPS15AP17 AKR1A1 RP5-979D14.1 RPL7P17 OSR2 TMEM167AP1 PSMB8 RP11-362F19.2 DASS-23B5.1 PRDX5 PTRHD1 FBXO8 RP11-428J1.2 EIF3F TMEM14A
GSTK1 FGF10 ETHE1 RPL23AP77 RP11-338L22.3 OR2A4 NUDT3 RPL41 B2M ARID5B ASMT MARCHF6 SLC66A1LP ANKRD10 INSR RPL3P8 VPS35P1 ACTG1P19 NBPF14 RPS14 GGT6 SCO2 AC078899.3 ACOT13 SKP1
PTGR3 MARCKS FECH CROCC2 PPP1R2P1 CITED4 STRN3 SRP14 EIF3I ADAM5 MTCO1P35 RP11-1H8.6 RP4-560B9.5 OR52E1 TMEM35B INS RP11-498M14.1 RP1-37N7.5 ARL2BPP3 IGKV1D-43 IGLV4-69 OR2L6P UBE2B OR11H6 TMEM256
AC002310.10 SH2D1A ARL3 CHRAC1 XPO6P1 PHACTR1 CFAP36 JAK3 SLC68A1 AC009263.2 DNAJC17 ABCA1 IMPDH1P4 SERF2 FAM187A STRC RP11-169K16.8 RP11-115A15.4 RP11-1021N1.1 MMAB PSME2P2 RP5-837J1.1 GCG AL021546.6 CUEDC2
SPCS2P4 EIF2B2 CYB5A RPL7P36 UQCRC2P1 RP11-615I16.1 ADH5 RPL21P7 GKN2 RPSAP62 CDC42EP2 CLEC4C ZC3H11B MGST1 AC105402.2 HMGN1P17 RPS12P20 ATP5MC2 GSTA4 PTPN2P2 RPL3P5 RPL15P1 RPL31P56 AC063976.7 COMMD1

Transcription factor: NR1H3 (nuclear receptor subfamily 1 group H member 3)
